# protein export from nucleus (GO:0006611)

Organism: Caenorhabditis elegans
Source: WormEnrichr library GO Biological Process GeneRIF Predicted zscore
Set type: genes predicted for the term from their co-expression with genes already linked to it

Genes (200):
aat-3 aex-3 afd-1 akap-1 apa-2 atg-2 attf-4 B0198.3 baz-2 bug-1 C06B8.7 C24A8.6 cam-1 camt-1 cbp-1 cdh-1 cfi-1 chd-3 chd-7 cls-3 cnt-2 coh-1 crb-1 cst-2 daf-1
daf-3 daf-4 daf-5 daf-8 ddr-1 ddr-2 dep-1 dgk-1 dgk-3 din-1 dip-2 dlg-1 dnbp-1 dpy-21 dpy-22 dpy-23 dys-1 ebax-1 efn-4 egl-10 egl-19 egl-2 egl-27 egl-8 elks-1
F25F8.1 F26F12.3 F28C1.3 F32B5.7 F39C12.1 F46H5.4 F54C8.6 fln-2 fmil-1 frm-7 gap-1 gbb-1 gck-4 gei-4 gei-8 gfrl-1 gogo-1 gpb-1 grk-2 hda-4 hecd-1 hgap-2 hif-1 hlb-1 hlh-30
hst-3.2 jac-1 jmjd-3.1 jph-1 K09F5.6 K10C3.4 kpc-1 ldb-1 let-526 let-765 lin-14 lin-17 lin-59 lrch-1 lrk-1 lrp-2 lst-6 M02E1.1 madd-2 magi-1 max-1 mdt-15 mgl-2 mig-38 miz-1
mml-1 mnk-1 mpz-1 mtm-3 mtm-5 myrf-2 ncam-1 nhl-2 nhl-3 nhr-119 nhr-88 nlr-1 nrx-1 nsy-1 nurf-1 ogt-1 olrn-1 par-1 pis-1 pkn-1 plc-1 plx-1 plx-2 pqn-41 pqn-87
ptp-1 ptp-3 qui-1 R04E5.8 rbc-1 rbc-2 rga-9 rig-1 rpi-2 rpm-1 sax-3 sax-7 scd-1 sdc-3 sea-2 set-16 shn-1 slo-1 sma-1 sma-9 snx-27 sor-1 spc-1 ssl-1 sup-26
sup-37 syd-1 syd-2 syg-1 T04C9.1 tba-5 tbc-11 ten-1 tln-1 toca-1 toe-4 tol-1 tpa-1 trp-2 tub-2 twk-2 unc-10 unc-103 unc-13 unc-16 unc-2 unc-26 unc-31 unc-33 unc-34
unc-40 unc-44 unc-51 unc-53 unc-70 unc-73 unc-79 unc-80 vab-1 vab-15 vps-50 W03G11.4 wdfy-3 wnk-1 Y39G10AR.11 Y43F8C.3 Y50D7A.8 Y54G2A.26 Y64G10A.7 Y75B8A.6 zag-1 zfh-2 zfp-1 zoo-1 ztf-6
